Organism: Arabidopsis thaliana
Source: Gene Ontology annotations
Aspect: molecular function
Evidence codes: IBA biological aspect of ancestor; IEA electronic annotation; IMP mutant phenotype

Genes annotated directly (3):
- ATG10 (autophagocytosis-associated family protein): enables, IMP PMID:18245858
- UBA 2: enables, IMP PMID:9076989; IEA; IBA
- UBA1 (ubiquitin-activating enzyme 1): enables, IMP PMID:9076989; IEA; IBA

GO term: ubiquitin activating enzyme activity
Catalysis of the reaction: E1 + ubiquitin + ATP--> E1-ubiquitin + AMP + PPi, where the E1-ubiquitin linkage is a thioester bond between the C-terminal glycine of Ub and a sulfhydryl side group of an E1 cysteine residue. This is the first step in a cascade of reactions in which ubiquitin is ultimately added to a protein substrate.
Identifier: GO:0004839
Parent terms: is a ubiquitin-like modifier activating enzyme activity
